Organism: Homo sapiens
Source: Enrichr library ARCHS4 TFs Coexp
Set type: genes whose expression correlates most with the named gene across public RNA-seq samples
Resource: http://amp.pharm.mssm.edu/archs4

Genes (299):
CTU1, GALNT16, NKX2-4, YKT6, FDX2, RAC3, SBK1, SLC25A10, SLC6A9, RBM42, MAB21L2, DISP3, PTPRU, ECEL1, RRP36, NEUROG1, HMG20B, SIX2, TBC1D22A, SMARCA4, TFAP2B, RNF187, B4GALNT4, HDGF, MAZ,
NOC2L, HOXC5, PPP1R14B, MAP2K2, CLUH, MLST8, RPS2, FBXL19, PPP5C, MXD4, RPL3P13, SETD1A, GPC2, HS3ST6, MRPL4, PAGR1, FOXO6, CDR2L, CLPTM1L, NHLH1, MRPL35P1, PTOV1, RFNG, AC090498.1, RNF40,
GSK3A, MC1R, PTGES2, PEG10, MZT2B, ASPHD1, HES4, HPS6, MRPL12, DLL3, SKOR1, VARS1, MARCKSL1, LINGO1, ZNF33BP1, NR2F6, ATF4, CCER2, LLGL1, PANX3, MYT1, GIPC3, PKN3, ALYREF, TSR3,
ZMYND19, MBD3, SIGMAR1, HOXA11, PRSS56, KATNB1, HCN2, DYNC2I2, WRAP73, NT5C3B, UCHL1, FZR1, CYP51A1P3, TELO2, FLYWCH2, RABL6, RPL8, IRF2BP1, RPRM, ZNF3, RHOV, SOX17, BSG, CTH, PPDPF,
FAM89B, EDF1, CKB, NDUFS6, SHISA7, GNG3, ADAM11, CBARP, HSPA2, RP11-629F19.1, OR8B7P, TMUB1, NKX2-5, AP2A2, CTB-50L17.10, GNAS, PRPF19, EPOP, CELSR3, PTDSS2, FOLR1, TMEM185A, ARVCF, PPFIA3, FAM171A2,
ZNF503, BRSK2, FAM229A, NT5DC2, THOP1, DUS1L, PRELID1, SLC45A4, TMEM132E, DVL1, ISL2, GFER, AP3D1, U2AF2, CDK20, PES1, TMEFF2, E2F1, MRPS24, CRAMP1, PCBP4, SEZ6L2, GPSM1, LY6K, IER5L,
ANKRD13B, TEAD4, DTX3, SSRP1, CARM1, LRFN4, BOLA3, PSMD3, STMN3, ECI1, TMEM11, KMT5AP1, HMX1, YBX1, SAMD11, UBALD1, NACAP8, ELFN1, RIC8B, SAMD1, CH17-164J11.1, MRPS2, POP7, DHRS4, KHSRP,
RP11-691N7.6, ZNF768, CDKN2A, HOXD11, DHX30, LRFN1, PDXP, H2AX, HAUS6P1, AC008753.3, RP11-864N7.2, MRPS34, LRP3, TOMM40, NAP1L1P2, MDGA1, KLHL17, POLRMT, MTA1, RP13-1056D16.2, SF3A2, TRIM28, AURKAIP1, TMEM201, DBN1,
B4GALT2, CCNE1, LSM4, BASP1, GPRIN1, PITX1, KBTBD11-OT1, GRK5, CCDC124, BOP1, RCOR2, MLLT1, C1orf159, PHB1P5, GRIK5, UBE2M, FEZ2, RPL7A, INCENP, GRIN2D, NEUROD4, CCDC106, CSNK1E, SNAPC4, TLX1,
SRRM3, SRM, ENTR1, WDR86, EIF5A, TCOF1, RASIP1, CHERP, CDT1, TSHZ2, NELFB, PODXL2, CLPP, SAPCD2, ZNF598, HSPD1P8, SCML2P1, FSCN1, SENP3, AKR7A2P1, ADAMTS13, NME2, PTPRS, CCNHP1, ELAVL3,
RTN4RL2, TUBB2B, EMD, RRP1, RNF126, PTMS, DLX5, GJC3, RAB40A, ZNF771, GPS1, WIZ, PRDM13, ZBTB12, GADD45GIP1, STUB1, FOXC1, ROBO1, MCAT, STRN4, XKR7, ATAD3A, ATP6V0C, ADGRL1, KLC2,
HNRNPAB, INO80E, CDK16, TFAP2A, TRAP1, GPR153, CDH24, NDUFB10, JAG2, UBE2S, PWP2, NACC1, TGFBR3L, L1CAM, GLP2R, MRPL23, IRAK1, TCF15, ANKRD34B, ZNF703, EEF2, H1-10, SNORC, MYBBP1A

Gene set: TLX3 human tf ARCHS4 coexpression
